Organism: Mus musculus
Source: miEAA, GO Annotations indirect mature

microRNAs (2):
mmu-miR-33-5p, mmu-miR-669g

microRNA set: tRNA destabilization (GO:0036417)
